# RBBP5

Organism: Homo sapiens
Source: Harmonizome dataset NURSA Protein-Protein Interactions
Set type: interacting protein
Association: protein-protein associations by co-occurrence of proteins in complexes recovered using IP-MS
Measurement: protein complex by immuno-precipitation followed by mass spectrometry

retinoblastoma binding protein 5. This gene encodes a ubiquitously expressed nuclear protein which belongs to a highly conserved subfamily of WD-repeat proteins. The encoded protein binds directly to retinoblastoma protein, which regulates cell proliferation. It interacts preferentially with the underphosphorylated retinoblastoma protein via the E1A-binding pocket B. Three alternatively spliced transcript variants that encode different protein isoforms have been described for this gene. [provided by RefSeq, Jul 2010] (NCBI Entrez Gene Database, 5929)

Genes (11):
ASH2L, MEN1, KMT2A, DPY30, EDC4, LAMA2, DCP1A, CDC27, ANAPC2, NCOA6, PAXIP1

Link: http://www.ncbi.nlm.nih.gov/gene/5929
